Organism: Homo sapiens
Source: Harmonizome dataset PFOCR Pathway Figure Associations 2023
Set type: pathway

Genes (13):
- IFNAR1 (interferon alpha and beta receptor subunit 1)
- IFNAR2 (interferon alpha and beta receptor subunit 2)
- IRF7 (interferon regulatory factor 7)
- IRF9 (interferon regulatory factor 9)
- JAK1 (Janus kinase 1)
- KY (kyphoscoliosis peptidase)
- MX1 (MX dynamin like GTPase 1)
- STAT1 (signal transducer and activator of transcription 1)
- STAT2 (signal transducer and activator of transcription 2)
- TBK1 (TANK binding kinase 1)
- TLR3 (toll like receptor 3)
- TLR4 (toll like receptor 4)
- TYK2 (tyrosine kinase 2)

Set: PMC3194983__F1
Inhibition of the type I interferon (IFN) induction and signaling pathways by viral proteins of KSHV (Pathway Figure Optical Character Recognition, )
Study: PMC3194983
Link: https://pfocr.wikipathways.org/figures/PMC3194983__F1.html
